Organism: Homo sapiens
Source: Enrichr library Rummagene transcription factors
Set type: gene sets mined from supplementary tables of open-access papers
Resource: https://rummagene.com/

Genes (52):
CXCL2, REG1B, SAMD9L, NLRC5, HLA-DRA, CXCL1, PSMB9, EGR1, RASA4, HLA-DRB3, CRELD2, HLA-DRB1, REG1A, GBP1, EGR2, ZNF704, CTSC, XCR1, RASA4B, HLA-DRB4, ADAMTS4, ZC3H12A, SOCS3, CIITA, CXCL3,
SERF1B, GBP2, IGLL5, CXADR, KCND3, NR4A2, HLA-DMA, PARP9, REG4, FOS, HLA-DRB5, FASTKD4, IGLL1, SPINK4, RGS1, CD40, CCN1, GBP3, APOL6, SERF1A, CYSLTR1, UBE2L6, CCR2, NOS2, STAT1,
SFMBT2, LST1

Set: PMC4060771-170289.f1.pdf-547-ZKSCAN1 ZKSCAN1
Study: PMC4060771
